Gene list: Idiopathic pulmonary fibrosis
Species: Homo sapiens
Database: Harmonizome dataset GWAS Catalog SNP-Phenotype Associations
Description: An idiopathic interstitial pneumonia which is a distinctive type of chronic fibrosing interstitial pneumonia with thick scarring in the lung creating a honeycomb appearance. The main symptoms start insidiously as shortness of breath on exertion, cough, and diminished stamina. Other common complaints include weight loss and fatigue. The level of oxygen in the blood decreases, and the skin may take on a bluish tinge (called cyanosis) and the ends of the fingers may become thick or club-shape. In most people, symptoms worsen over a period ranging from about 6 months to several years. (Human Disease Ontology, DOID_0050156)
Link: https://www.ebi.ac.uk/gwas/search?query=Idiopathic pulmonary fibrosis
Set type: phenotype
Association: gene-phenotype associations by manual GWAS curation
Measurement: genetic association by data aggregation from genome-wide association and other genetic association studies

Genes (4):
TOLLIP, MAPT-AS1, TERT, MDGA2
